Organism: Canis lupus familiaris
Source: Gene Ontology annotations
Aspect: biological process
Evidence codes: IEA electronic annotation

Genes annotated directly: involved in, IEA (4):
- P4HB (prolyl 4-hydroxylase subunit beta)
- PCSK1 (proprotein convertase subtilisin/kexin type 1)
- SLC30A8 (solute carrier family 30 member 8)
- YIPF5 (Yip1 domain family member 5)

GO term: insulin processing
The formation of mature insulin by proteolysis of the precursor preproinsulin. The signal sequence is first cleaved from preproinsulin to form proinsulin; proinsulin is then cleaved to release the C peptide, leaving the A and B chains of mature insulin linked by disulfide bridges.
Identifier: GO:0030070
Parent terms: is a peptide hormone processing; is a insulin metabolic process
